Structure: SIB
Species: Caenorhabditis elegans
Database: WormBase anatomy annotations
Description: Neuron class of four interneurons, which send processes posteriorly down the sub-lateral cords. SIBV has cell bodies, in the ventral ganglion, which send processes that run right round the nerve ring and return to the neuropile of the ventral ganglion.
Identifier: WBbt:0005359
Parent terms: is a interneuron; is a cholinergic neuron; is a nerve ring neuron
Child terms with annotated genes: SIBVR (333); SIBVL (510); SIBDR (326); SIBDL (611)
Further genes annotated only to more specific terms: 573

Genes expressed here: enriched, WBPaper00061651 (103):
aars-2 abcf-1 aip-1 aqp-7 arrd-26 atic-1 C01A2.4 C06E4.2 C17H12.10 C18A3.20 C49G7.10 C49G7.12 C50F4.6 ccb-2 cdr-4 cebp-1 ceh-24 cho-1 chp-1 ctc-1 dars-1 dhrr-1 dma-1 dyrb-1 egl-30
enpl-1 exp-1 F17C11.11 F26E4.3 F43C1.7 F44E5.4 F44E5.5 fbxa-3 flp-9 frm-10 glr-5 gopc-1 grp-1 his-41 hsp-16.11 hsp-16.2 hsp-16.41 hsp-4 iff-1 K06H7.7 K09D9.1 K09F6.13 K11H12.8 lgc-47 lim-4
lim-9 lntl-1 M01H9.3 mab-20 mbf-1 mfsd-6 mig-1 msa-1 MTCE.33 nlp-53 nurf-1 odr-2 pab-2 pcm-1 pde-12 pdi-2 pdi-6 pfn-1 rab-3 rabr-1 riok-3 rop-1 rpl-19 rps-27 sars-1
spg-20 sqst-1 sup-1 T24H10.4 tba-1 tif-1A trip-4 twk-49 ubql-1 ugt-50 unc-10 unc-104 unc-115 unc-116 unc-42 unc-43 unc-69 vms-1 W02C12.2 xbp-1 Y17D7B.2 Y41C4A.17 Y43F8B.2 Y45G5AM.3 Y48C3A.5
Y53F4B.14 zip-2 ZK265.7
